Disease: oligodendroglioma
Species: Mus musculus
Database: Rat Genome Database disease ontology annotations
Description: A relatively slow-growing glioma that is derived from oligodendrocytes and tends to occur in the cerebral hemispheres, thalamus, or lateral ventricle. They may present at any age, but are most frequent in the third to fifth decades, with an earlier incidence peak in the first decade. Histologically, these tumors are encapsulated, relatively avascular, and tend to form cysts and microcalcifications. Neoplastic cells tend to have small round nuclei surrounded by unstained nuclei. The tumors may vary from well-differentiated to highly anaplastic forms. (From DeVita et al., Cancer: Principles and Practice of Oncology, 5th ed, p2052; Adams et al., Principles of Neurology, 6th ed, p655)
Identifier: DOID:3181
Synonyms: oligodendroblastoma; oligodendroblastomas; oligodendroglial neoplasm; oligodendroglial tumor; oligodendrogliomas; well differentiated oligodendroglioma
Parent terms: is a high grade glioma
Child terms with annotated genes: anaplastic oligodendroglioma (1)
Evidence codes: IEP expression pattern; ISO sequence orthology

Genes annotated directly (13):
- Atrx (ATRX, chromatin remodeler): ISO from ClinVar
- Camk2b (calcium/calmodulin-dependent protein kinase II, beta): disease progression, IEP PMID:15750623
- Cic (capicua transcriptional repressor): ISO from ClinVar PMID:21817013
- Dtx1 (deltex 1, E3 ubiquitin ligase): ISO from CTD PMID:21127729
- Egf (epidermal growth factor): susceptibility, ISO PMID:17473192
- Gdnf (glial cell line derived neurotrophic factor): ISO from CTD PMID:19138852
- Hes1 (hes family bHLH transcription factor 1): ISO from CTD PMID:21127729
- Hey1 (hairy/enhancer-of-split related with YRPW motif 1): ISO from CTD PMID:21127729
- Idh1 (isocitrate dehydrogenase 1 (NADP+), soluble): ISO from CTD PMID:20160062
- Idh2 (isocitrate dehydrogenase 2 (NADP+), mitochondrial): ISO from CTD PMID:20160062
- Mgmt (O-6-methylguanine-DNA methyltransferase): ISO PMID:15455350
- Ptges3 (prostaglandin E synthase 3): ISO PMID:19347995
- Rb1 (RB transcriptional corepressor 1): disease progression, ISO PMID:15970925
